microRNA set: protein-folding chaperone binding (GO:0051087)
Species: Mus musculus
Database: miEAA, GO Annotations indirect mature

microRNAs (162):
mmu-miR-181a-5p, mmu-miR-181b-5p, mmu-miR-466l-3p, mmu-miR-20a-5p, mmu-miR-122-5p, mmu-miR-466c-3p, mmu-miR-328-3p, mmu-miR-292a-3p, mmu-miR-26a-5p, mmu-miR-5119, mmu-miR-466f-3p, mmu-miR-302d-3p, mmu-miR-331-3p, mmu-miR-466q, mmu-miR-343, mmu-miR-669m-3p, mmu-miR-712-5p, mmu-miR-3064-5p, mmu-miR-129-2-3p, mmu-miR-126a-5p, mmu-miR-101c, mmu-miR-212-3p, mmu-miR-297a-5p, mmu-miR-3058-5p, mmu-miR-339-5p,
mmu-miR-1188-5p, mmu-miR-465a-5p, mmu-miR-136-5p, mmu-miR-135a-5p, mmu-miR-1b-5p, mmu-miR-546, mmu-miR-294-3p, mmu-miR-221-3p, mmu-miR-409-3p, mmu-miR-297b-5p, mmu-miR-106a-5p, mmu-miR-3473c, mmu-miR-223-3p, mmu-miR-150-5p, mmu-miR-664-3p, mmu-miR-425-5p, mmu-miR-302a-3p, mmu-miR-467g, mmu-miR-290a-3p, mmu-miR-29b-3p, mmu-miR-466a-3p, mmu-miR-3102-5p, mmu-miR-3089-5p, mmu-miR-717, mmu-miR-509-5p,
mmu-miR-382-5p, mmu-miR-692, mmu-miR-486a-5p, mmu-miR-5127, mmu-miR-200b-3p, mmu-miR-375-3p, mmu-miR-3102-3p, mmu-miR-291b-5p, mmu-miR-466i-5p, mmu-miR-466e-3p, mmu-miR-128-3p, mmu-miR-1195, mmu-miR-320-3p, mmu-miR-324-3p, mmu-miR-1968-5p, mmu-miR-291a-3p, mmu-miR-302b-3p, mmu-miR-16-5p, mmu-miR-329-3p, mmu-miR-1192, mmu-miR-363-5p, mmu-miR-155-3p, mmu-miR-466i-3p, mmu-miR-17-5p, mmu-miR-486b-5p,
mmu-miR-105, mmu-miR-124-3p, mmu-miR-301b-3p, mmu-miR-466g, mmu-miR-466n-3p, mmu-miR-362-3p, mmu-let-7b-5p, mmu-miR-10a-5p, mmu-miR-1927, mmu-miR-3106-5p, mmu-miR-1983, mmu-miR-290a-5p, mmu-miR-23b-3p, mmu-miR-466d-3p, mmu-miR-1896, mmu-miR-674-5p, mmu-miR-181d-5p, mmu-miR-335-5p, mmu-miR-466p-3p, mmu-miR-694, mmu-miR-15a-5p, mmu-miR-1a-3p, mmu-miR-291a-5p, mmu-miR-378a-3p, mmu-miR-875-3p,
mmu-miR-466o-3p, mmu-miR-129-5p, mmu-miR-203-3p, mmu-miR-30e-5p, mmu-miR-466b-3p, mmu-miR-466m-3p, mmu-miR-541-5p, mmu-miR-759, mmu-miR-706, mmu-miR-3082-5p, mmu-miR-467f, mmu-miR-222-3p, mmu-miR-495-3p, mmu-miR-5125, mmu-miR-465b-5p, mmu-miR-23a-3p, mmu-miR-673-3p, mmu-miR-7b-5p, mmu-miR-340-5p, mmu-miR-1199-5p, mmu-miR-214-3p, mmu-miR-27a-3p, mmu-miR-3110-5p, mmu-miR-466k, mmu-miR-467a-5p,
mmu-miR-466d-5p, mmu-miR-758-3p, mmu-miR-876-5p, mmu-miR-292a-5p, mmu-miR-138-5p, mmu-miR-568, mmu-miR-101a-3p, mmu-miR-149-5p, mmu-miR-465c-5p, mmu-miR-298-5p, mmu-miR-125b-5p, mmu-miR-5135, mmu-miR-24-3p, mmu-miR-129-1-3p, mmu-miR-709, mmu-miR-503-5p, mmu-miR-3085-3p, mmu-miR-3473d, mmu-miR-3097-3p, mmu-miR-297c-5p, mmu-miR-101b-3p, mmu-miR-132-3p, mmu-miR-741-3p, mmu-miR-10b-5p, mmu-miR-761,
mmu-miR-297b-3p, mmu-miR-3105-3p, mmu-miR-181c-5p, mmu-miR-295-3p, mmu-miR-703, mmu-miR-3074-1-3p, mmu-miR-3065-5p, mmu-miR-146a-5p, mmu-miR-466l-5p, mmu-miR-412-3p, mmu-miR-9-5p, mmu-miR-362-5p
